Signature: InVitro_Haouzi10_5genes
Species: Homo sapiens
Database: GeneSigDB
Description: Supplemental Table S2. List of predictor (C) genes significantly modulated during the endometrial receptivity in natural cycles and their fold change in stimulated cycles. Some of them are not significantly modulated in stimulated cycles (-) either under GnRH agonist long than antagonist protocols.
Tissue: In Vitro
Study organism: Human
Platform: affy_U133Plus2
Source paper: PMID 20042535, TableS2c1

Genes (5):
- ANGPTL1 (angiopoietin like 1)
- C2CD4B (C2 calcium dependent domain containing 4B)
- LAMB3 (laminin subunit beta 3)
- MFAP5 (microfibril associated protein 5)
- PROK1 (prokineticin 1)
